# Natural killer cell, Gastrointestinal tract

Organism: Homo sapiens
Source: CellMarker 2.0
Tissue: Gastrointestinal tract
Condition: normal

Marker genes (2):
- KLRF1 (killer cell lectin like receptor F1): reported as NKp80; experiment (PMID 30816112)
- KLRD1 (killer cell lectin like receptor D1): reported as CD94; experiment (PMID 30816112)

Cell Ontology: CL:0000623
Papers: Tissue-resident Eomes NK cells are the major innate lymphoid cell population in human infant intestine +. Nature communications 2019 (PMID 30816112)
